Organism: Homo sapiens
Source: Harmonizome dataset Reactome Pathways 2024
Set type: pathway
Association: protein-pathway associations from curated pathways
Measurement: association by literature curation

Genes (19):
APOA4, ANGPTL3, FURIN, APOA5, GPIHBP1, MBTPS1, MBTPS2, PCSK5, LPL, LMF1, APOC2, ANGPTL8, CREB3L3, FGF21, LMF2, LIPC, PCSK6, CIDEC, ANGPTL4

Gene list: Assembly of active LPL and LIPC lipase complexes
Link: https://reactome.org/PathwayBrowser/#/R-HSA-8963889
